Disease: autosomal recessive nonsyndromic deafness 94
Species: Drosophila melanogaster
Database: Alliance of Genome Resources disease annotations
Description: An autosomal recessive nonsyndromic deafness characterized by prelingual profound sensorineural hearing loss that has material basis in homozygous or compound heterozygous mutation in the NARS2 gene on chromosome 11q14.1.
Identifier: DOID:0111641
Synonyms: autosomal recessive deafness 94; DFNB94; HEARING LOSS, AUTOSOMAL RECESSIVE 94
Parent terms: is a autosomal recessive nonsyndromic deafness
Evidence codes: IEA electronic annotation

Associated genes (1):
- AsnRS-m (Asparaginyl-tRNA synthetase, mitochondrial): implicated via orthology, IEA based on NARS2 (Hsa)
